# cgmp biosynthetic process

Organism: Homo sapiens
Source: Harmonizome dataset GO Biological Process Annotations 2015
Set type: biological process

The chemical reactions and pathways resulting in the formation of cyclic GMP, guanosine 3',5'-phosphate. (Gene Ontology, GO_0006182)

Genes (15):
- NPR1 (natriuretic peptide receptor 1)
- GUCA2B (guanylate cyclase activator 2B)
- GUCY1A1 (guanylate cyclase 1 soluble subunit alpha 1)
- GUCY1B1 (guanylate cyclase 1 soluble subunit beta 1)
- HTR2C (5-hydroxytryptamine receptor 2C)
- AQP1 (aquaporin 1 (Colton blood group))
- GUCY2D (guanylate cyclase 2D, retinal)
- GUCY1A2 (guanylate cyclase 1 soluble subunit alpha 2)
- NPPC (natriuretic peptide C)
- GUCY2F (guanylate cyclase 2F, retinal)
- NPR2 (natriuretic peptide receptor 2)
- GUCY2C (guanylate cyclase 2C)
- NPPA (natriuretic peptide A)
- HTR2B (5-hydroxytryptamine receptor 2B)
- NPPB (natriuretic peptide B)

Link: http://amigo.geneontology.org/amigo/term/GO:0006182
